Gene set: HP_PREMATURE_RUPTURE_OF_MEMBRANES
Species: Homo sapiens
Database: MSigDB 2026.2.Hs, Human Phenotype Ontology
Description: Premature rupture of membranes. Premature rupture of membranes (PROM) is a condition which occurs in pregnancy when the amniotic sac ruptures more than an hour before the onset of labor. [https://orcid.org/0000-0002-0736-9199]
Exact source: HP:0001788

Members (23):
ADAMTS2, ADAMTSL2, ADNP, ATP6V0A2, COL1A1, COL1A2, COL3A1, COL5A1, COL5A2, DEF6, FGFR3, LEMD2, MED12, PLOD1, PRDM5, RBM10, RRAGC, RSPRY1, SERPINH1, TNXB, UNC13A, ZMPSTE24, ZNF469
